Organism: Xenopus tropicalis
Source: Gene Ontology annotations
Aspect: molecular function
Evidence codes: IBA biological aspect of ancestor

Genes annotated directly (1):
- mfsd2a (major facilitator superfamily domain containing 2A): enables, IBA

Further genes annotated to more specific terms (8):
abcd1 abcd2 abcd3 abcd4 slc27a2 slc27a3 slc27a4 slc27a6

GO term: fatty acid transmembrane transporter activity
Enables the transfer of fatty acids from one side of a membrane to the other. Fatty acids are aliphatic monocarboxylic acids liberated from naturally occurring fats and oils by hydrolysis.
Identifier: GO:0015245
Synonyms: fatty acyl transporter activity
Parent terms: is a monocarboxylic acid transmembrane transporter activity; is a lipid transmembrane transporter activity
Child terms with annotated genes: long-chain fatty acid transmembrane transporter activity (8)
